IKZF2 (IKAROS family zinc finger 2)
Homo sapiens, ChEA3 tissue library, all tissues

Content: genes co-expressed with the factor in samples of this tissue

Co-expressed genes (300):
IRF4, PIK3R6, BCL2, GPR15, FNBP1, SMG1P3, ANKRD33B, IL21R, LY75, GCSAM, CD80, ENTPD1, TNFRSF13B, SEMA7A, FCER2, SMG1P1, AICDA, TNFRSF8, MCOLN2, GPR55, PTK2B, CCL22, WDFY4, MYO1G, TMEM131L,
PAX5, PPP1R16B, ZBTB32, IKZF3, BTAF1, PIEZO2, CLEC17A, P2RY10, DOCK2, RFTN1, LRCH1, TLR10, CIITA, TBC1D27P, GPATCH2L, CD48, CD22, DUSP2, NR3C1, MAP4K1, EBI3, RUNX3, SNX29, CD226, ATP8A1,
MYCBP2, TIFA, BLK, CD70, LCP1, ANGPTL6, TLR7, HTT, CR2, SPN, MKNK2, ITPR2, REL, TRAF3, CARMIL2, EIF2AK3, XCL1, MAP3K5, RIC1, ST6GAL1, GRAPL, CLECL1, SMG1, CYTH1, UBR5,
P2RX5, SLAMF1, SP140, HLA-DQA1, WNT10A, CHI3L2, TFEB, ANKRD30BL, TRAF1, PTPN6, LNPEP, HIVEP1, ZFAT, MALT1, LEF1, CACNA1E, IRAG2, NAP1L4P1, TNFRSF17, TACC1, ARHGAP17, NCKAP1L, NUP210, RNF19A, ANXA6,
ZNF318, MSL3, OGT, SIDT1, XCL2, IRF5, BHLHE40, NFKBIE, HMX3, ITGA4, CD19, DDHD1, CYS1, MX1, FCRLA, IKZF1, CD79A, DENND4A, ZBTB38, RP11-74D7.1, NEK6, SNX25, LDLRAD4, TTF2, STK4,
KLF13, PARP14, IL12RB2, PRMT2IP, SEPTIN6, MOB3A, SMARCA2, STAT1, RHOH, IFI16, HLA-DQB1, CCDC88C, MBD2, DUSP5, SLC15A4, SP100, NIN, SASH3, DUSP22, PIK3CD, OTULIN, BIRC3, H3C11, TSPAN33, BHLHE22,
ZC3H12C, HVCN1, VAMP1, PSD4, OAS2, IFI44L, PI4K2B, BTLA, TET3, CDK6, SYNE3, CLEC2D, ETS1, B3GNT2, SH3KBP1, TNFSF9, PPTC7, FAS, MDFIC, HIC1, FAM111A, ZNF267, CFLAR, TCF7, ASB2,
VPS13C, FMNL3, KLHL6, NLRC5, KDM2A, TNFRSF14, CCR7, TNFRSF13C, PRKCH, BIRC6, H2BC7, SLAMF6, P2RY8, ZMAT3, MBNL1, DOCK8, CD40, RASGRP1, MYO9B, DOCK10, IGHM, ATM, LRBA, TEC, GADD45B,
KSR1, CD53, ATF5, PPAN-P2RY11, MS4A1, CEPT1, TAP1, HNRNPA1P49, HLA-DOA, H2BC10, NRROS, CRYBG1, CSK, IER5, CH17-212P11.5, CARD11, POU2AF1, C20orf204, CYLD, TRIM66, PIK3AP1, TYK2, IPCEF1, FCRL5, TRAPPC10,
PIM2, AKAP13, INPP4A, NUP153, IZUMO4, AFF1, CH17-60O17.7, ERAP1, KDM2B, RFX5, HERC1, ZNF417, TNFAIP8, RP11-34E5.4, TRIM22, LPXN, RP11-460N11.2, SPTY2D1, MYO1E, ADAR, TET2, MKI67, ADPRH, LIMD1, LY75-CD302,
GVINP1, CH507-9B2.1, NOD2, HMSD, RGS1, CD38, ARID1B, FNBP4, GPR174, TNFAIP3, NDE1, MACF1, ACAP1, SLC12A6, SGPP2, TMC8, DDX17, TLR6, CYTIP, C3orf52, AHRR, NFKB2, ATP11B, PIKFYVE, CCDC69,
NCOA3, RAPGEF1, WIPF1, MFN1, HLA-DRB1, SAMD10, STK38L, MEX3C, AC013264.1, PIK3CG, H3C8, AGPAT5, IL2RB, CNTRL, H2AC16, LILRB1, RP4-738P11.3, ITSN2, WNK1, GSDME, PRDM2, HCLS1, BRD2, H2BC4, ARID1A
